Organism: Danio rerio
Source: Gene Ontology annotations
Aspect: biological process
Evidence codes: ISS sequence or structural similarity

Genes annotated directly (1):
- batf (basic leucine zipper ATF-like transcription factor): involved in, ISS

GO term: myeloid dendritic cell differentiation
The process in which a monocyte acquires the specialized features of a dendritic cell, an immunocompetent cell of the lymphoid and hemopoietic systems and skin.
Identifier: GO:0043011
Parent terms: is a myeloid dendritic cell activation; is a myeloid leukocyte differentiation; is a dendritic cell differentiation
